# copper ion export

Organism: Homo sapiens
Source: Gene Ontology annotations
Aspect: biological process
Evidence codes: IBA biological aspect of ancestor; IDA direct assay; IEA electronic annotation; ISS sequence or structural similarity

The directed movement of copper ions out of a cell or organelle.

Genes annotated directly (3):
- ATP7A (ATPase copper transporting alpha): involved in, IDA PMID:10419525; ISS; IBA; IEA
- ATOX1 (antioxidant 1 copper chaperone): involved in, IEA
- ATP7B (ATPase copper transporting beta): involved in, IBA

Identifier: GO:0060003
Synonyms: copper export
Parent terms: is a copper ion transmembrane transport
